glucose 1-dehydrogenase (NADP+) activity
Bos taurus, Gene Ontology annotations

Catalysis of the reaction: D-glucose + NADP+ = D-glucono-1,5-lactone + NADPH.

Identifier: GO:0047935
Parent terms: is a glucose 1-dehydrogenase [NAD(P)+] activity
Aspect: molecular function
Evidence codes: IEA electronic annotation

Genes annotated directly (1):
- DHDH (dihydrodiol dehydrogenase): enables, IEA
